# HIVEP1 (HIVEP zinc finger 1)

Organism: Homo sapiens
Source: TransmiR v3, ChIP-seq

Level 1: binding at a predicted promoter (67):
hsa-mir-449b, hsa-mir-3064, hsa-mir-12122, hsa-mir-3978, hsa-mir-4785, hsa-mir-5047, hsa-mir-1289-1, hsa-mir-6846, hsa-mir-4440, hsa-mir-3913-2, hsa-mir-6752, hsa-mir-4660, hsa-mir-555, hsa-mir-568, hsa-mir-1302-3, hsa-mir-6787, hsa-mir-6789, hsa-mir-1199, hsa-mir-626, hsa-mir-4633, hsa-mir-4734, hsa-mir-27b, hsa-mir-612, hsa-mir-6775, hsa-mir-4522,
hsa-mir-8075, hsa-let-7i, hsa-mir-1237, hsa-mir-608, hsa-mir-8085, hsa-mir-12136, hsa-mir-1301, hsa-mir-4485, hsa-mir-5004, hsa-mir-548f-3, hsa-mir-4520-2, hsa-mir-6081, hsa-mir-340, hsa-mir-3913-1, hsa-mir-12128, hsa-mir-449c, hsa-mir-4728, hsa-mir-652, hsa-mir-4441, hsa-mir-6717, hsa-mir-4479, hsa-mir-6505, hsa-mir-3680-2, hsa-mir-26a-2, hsa-mir-6859-2,
hsa-mir-1227, hsa-mir-449a, hsa-mir-6753, hsa-mir-23b, hsa-mir-4796, hsa-mir-5696, hsa-mir-24-1, hsa-mir-4793, hsa-mir-6737, hsa-mir-6073, hsa-mir-7-3, hsa-mir-564, hsa-mir-548e, hsa-mir-4726, hsa-mir-1302-10, hsa-mir-26b, hsa-mir-2467

Level 2: binding at a promoter supported by high-throughput data (79):
hsa-mir-106b hsa-mir-1278 hsa-mir-1292 hsa-mir-1343 hsa-mir-146a hsa-mir-151a hsa-mir-1539 hsa-mir-1915 hsa-mir-2277 hsa-mir-2278 hsa-mir-25 hsa-mir-2909 hsa-mir-30b hsa-mir-30d hsa-mir-3128 hsa-mir-3142 hsa-mir-3146 hsa-mir-3164 hsa-mir-3181 hsa-mir-3191 hsa-mir-320a hsa-mir-3651 hsa-mir-3662 hsa-mir-3680-1 hsa-mir-4263
hsa-mir-4434 hsa-mir-4438 hsa-mir-4451 hsa-mir-4503 hsa-mir-4506 hsa-mir-4511 hsa-mir-4515 hsa-mir-4642 hsa-mir-4644 hsa-mir-4707 hsa-mir-4727 hsa-mir-4730 hsa-mir-4742 hsa-mir-4765 hsa-mir-4774 hsa-mir-4782 hsa-mir-4795 hsa-mir-499a hsa-mir-5000 hsa-mir-5001 hsa-mir-5009 hsa-mir-5089 hsa-mir-5094 hsa-mir-544b hsa-mir-550a-2
hsa-mir-5687 hsa-mir-5697 hsa-mir-578 hsa-mir-580 hsa-mir-583 hsa-mir-586 hsa-mir-590 hsa-mir-6125 hsa-mir-630 hsa-mir-636 hsa-mir-640 hsa-mir-6512 hsa-mir-6516 hsa-mir-6759 hsa-mir-6766 hsa-mir-6781 hsa-mir-6812 hsa-mir-6838 hsa-mir-6852 hsa-mir-6853 hsa-mir-6859-3 hsa-mir-6862-1 hsa-mir-6862-2 hsa-mir-6866 hsa-mir-761
hsa-mir-762 hsa-mir-877 hsa-mir-93 hsa-mir-933
